Gene set: p0007
Species: Homo sapiens
Database: Harmonizome dataset GeneRIF Biological Term Annotations
Set type: biological term
Association: gene-biological term associations from literature-supported statements describing functions of genes
Measurement: association by literature curation

Genes (15):
- BRCA2 (BRCA2 DNA repair associated)
- CXCL12 (C-X-C motif chemokine ligand 12)
- CYP3A4 (cytochrome P450 family 3 subfamily A member 4)
- DRD4 (dopamine receptor D4)
- FANCA (FA complementation group A)
- GSTO1 (glutathione S-transferase omega 1)
- HIF1A (hypoxia inducible factor 1 subunit alpha)
- MIR133B (microRNA 133b)
- MIR185 (microRNA 185)
- MMP1 (matrix metallopeptidase 1)
- MMP20 (matrix metallopeptidase 20)
- PCK1 (phosphoenolpyruvate carboxykinase 1)
- PTEN (phosphatase and tensin homolog)
- RNASEL (ribonuclease L)
- TERT (telomerase reverse transcriptase)
